Gene set: DLX5 mouse
Species: Mus musculus
Database: Enrichr library TRRUST Transcription Factors 2019
Set type: curated targets of a transcription factor
Resource: https://www.grnpedia.org/trrust/

Genes (9):
Alpl, Dspp, Gbx2, Ibsp, Igfbp3, Myc, Runx2, Sp7, Wnt5a
